# TG(20:2n6/20:1(11Z)/20:4(8Z,11Z,14Z,17Z))

Organism: Homo sapiens
Source: Harmonizome dataset HMDB Metabolites of Enzymes
Set type: metabolite
Association: protein-metabolite associations by manual literature curation
Measurement: association by literature curation

Genes (34):
MOGAT2, APOC3, PLB1, CD36, LIPA, LPL, APOA4, CEL, CES1, DGAT2, P4HB, PNPLA4, APOA1, LIPC, APOE, MOGAT1, APOB, PNLIPRP1, PNLIP, CPT2, PNLIPRP2, CETP, DGAT1, MGLL, MOGAT3,
SLC27A1, LIPF, PNPLA3, LIPE, CPT1A, APOA5, CPT1B, LIPG, MTTP

Link: http://www.hmdb.ca/metabolites/HMDB53415
